positive regulation of cell size (GO:0045793)
Caenorhabditis elegans, WormEnrichr library Coexpression Predicted GO Biological Process 2018

Set type: genes predicted for the term from their co-expression with genes already linked to it

Genes (94):
unc-96, dlk-1, eps-8, gid-2, twk-8, vab-10, bicd-1, sma-9, unc-43, exc-5, acy-1, set-30, hlh-30, unc-73, ras-1, F43B10.1, lin-17, spc-1, unc-14, klc-2, egl-44, mrp-1, jun-1, pat-2, dlg-1,
unc-82, apm-1, syx-2, nhr-3, unc-112, hlh-11, unc-70, sup-37, asd-2, plx-2, jph-1, dys-1, F54D1.6, pmk-3, sek-1, ikb-1, sma-6, elt-3, zak-1, ncr-1, sdpn-1, unc-68, unc-53, dep-1, saeg-1,
sem-4, shn-1, pry-1, unc-115, jmjd-3.1, soc-2, vhp-1, Y92H12A.2, tank-1, glo-4, sta-2, tag-196, pqm-1, sup-12, hlb-1, unc-44, mig-10, unc-83, mab-31, pha-4, tnt-3, ttx-1, deb-1, fbxl-1, iff-2,
bar-1, acy-3, yap-1, ZC190.4, gpa-17, toca-1, dyc-1, frm-2, lrp-2, rpm-1, lfe-2, egl-15, camt-1, kgb-1, kin-29, atgp-1, lin-59, mlk-1, uig-1
